Organism: Mus musculus
Source: miEAA, miRWalk GO mature

microRNAs (12):
mmu-miR-1a-3p mmu-miR-758-3p mmu-miR-340-5p mmu-miR-20a-5p mmu-miR-362-5p mmu-miR-106b-5p mmu-miR-324-3p mmu-miR-9-5p mmu-miR-93-5p mmu-miR-17-5p mmu-miR-15a-5p mmu-miR-425-5p

microRNA set: GO0060463 lung lobe morphogenesis
